# HSFY1 (heat shock transcription factor Y-linked 1)

Organism: Homo sapiens
Source: ChEA3 tissue library, muscle
Content: genes co-expressed with the factor in samples of this tissue

Co-expressed genes (300):
LRMDA, AL353662.1, MGC2752, CSTL1, DYDC1, ELOCP33, SLC52A1, MTND4P30, CTD-2547L16.3, AL354828.2, DUOX1, IGHVII-30-43, FTLP10, PNLIPRP1, FGD5P1, RP11-346I3.2, AL645728.1, CTB-159G17.3, KRTAP9-6, AC005086.2, CH17-60O17.11, IGHVII-44-2D, IGHVII-23-1, CCDC57, NECTIN4-AS1,
AL691477.1, AC004953.1, AC007347.1, RP11-730A19.5, AC092933.4, PGPEP1, INGX, PCNT, CLIP1, AC073657.1, IZUMO2, FTLP6, OTUD7B, HDAC4, HMGB3P4, RP11-44M6.3, STAG3, AC131263.1, SLC51A, RP11-124D2.7, IGHVII-20-3, ELMOD3, OBSCN, CTC-454I21.3, P2RX5-TAX1BP3,
RP11-188C12.2, GOLGA4, RYR1, LRRC37A2, ADGRD2, RALGAPA2, RP11-624J6.2, AL353898.1, KLF4P1, CASTOR2, AC004824.1, AC004824.2, RP11-551L14.4, SFXN5, AC017028.1, AL365202.1, ABHD1, AC090154.1, AC093826.1, FAM197Y3, KIAA1217, LAT2, PKD1L1, IGHVII-44-3, SMYD4,
ZNF554, IL6R, SPATA31G1, AC074019.2, CIITA, STAG3L5P, AL132640.1, PHF20, PDZD7, STAG3L3, AC008759.1, KRT18P31, RP11-321E2.8, FLRT1, RP3-499B10.3, TSPY3, ZNF619, CCL22, ZBTB16, KDM5D, TSPYL6, SLC25A45, RP11-570J4.2, ANO2, MAP4K1,
RP11-58E21.1, IL12RB1, SFI1, DAPK2, DAND5, LINC02210, ZNF169, UNGP1, PPP1R26P3, RP11-1023L17.2, PROM2, OR4A4P, ZNF283, RP11-648O15.1, ARL5C, WHAMM, E2F6P2, STKLD1, DDX50P1, PTPN14, VENTXP4, ITGAD, GIGYF2, SNX18P10, TSPY4,
ACACB, GANC, HMCN2, NDUFB4P6, RP11-252A24.2, NRDE2, FHIP1A, CYP1A2, ZNF366, FAM193A, CH17-472G23.4, EXOC8, GABPB2, MSANTD1, ZFYVE26, GUSBP3, PCDHGA8, RASGRP3, ARL17B, VTI1A, VPS13D, NEB, GTF2IRD2, ITIH6, RBSN,
GIMAP2, USP31, SVIL, FGD2, CLN3, INPP5B, RP11-531F16.3, TACC2, AC069542.1, RP11-44D5.1, ZBTB43, CMYA5, KB-1980E6.2, TSPY10, AL049794.1, SNX18P12, DUX4L25, SLC25A16, RP11-356I18.1, ZNF7, GARIN6, ZXDC, HECTD1, NRAP, VPS53,
FUT2, TMEM105, DHODH, RP11-438E8.2, TMEM145, FLYWCH1P1, AC008914.1, MAP2K6, RP13-198D9.4, RP4-614C10.4, RREB1, SPIB, CCDC200, MYO18A, ZNF500, TNRC6C, PRSS40A, TVP23CP2, ABCA5, MAVS, ZNF383, RP11-235E17.2, INSR, PPM1L, CEP104,
CTD-2568A17.1, LDLRAD1, RP11-597G23.1, SPDYE10, ZZEF1, CCNL2P1, MAP4, SLC16A10, EEF2K, TNRC6A, YWHAQP5, MYO18B, ACAP1, XIRP2, B3GALNT2, FILIP1L, SLC43A2, NUTM2G, RBMY1E, SHMT1P1, ASH1L, C16orf82, KRT18P61, SPN, SVIL2P,
RP11-567O18.1, SCIMP, SETBP1, UBOX5, MPV17L, HYPK, RP11-568K15.1, RP1-321E8.5, UTY, MKNK1, UBR2, PTCHD3P2, AC005154.7, SPPL2A, LPIN1, NT5C1A, KIF19, IKBKB, PAXBP1P1, SMARCA2, TTN, PSMD10P2, KANSL3, PSMG4, NSUN4,
HIVEP2, TCF3P1, ZNF70, ZNF546, AFF1, SRARP, HERC2, PPARGC1B, FLCN, PCDHGA6, RP11-1070B7.1, PDE4DIP, CDK5RAP2, CLEC4C, RP11-687F6.4, RP11-50I19.1, ARSG, PLA2G4C, UBXN2A, MTMR3, OR8K3, CCNB3P1, RP11-428G5.7, DDI2, HOMER2,
SSH2, ZBTB25, CDH18, ANKS1B, MTPAP, C5AR1, KIF1B, AMDHD1, AC073072.1, PCDHGA5, MDN1, CECR2, CASTOR3P, AKAP9, DNHD1, GS1-115G20.2, CCL15, KMT2C, RP11-231P20.2, HOOK3, SLC60A2, COL4A3, ZNF462, ZNF552, LRRC30
